GO term: microtubule sliding
Species: Sus scrofa
Database: Gene Ontology annotations
Description: The movement of one microtubule along another microtubule.
Identifier: GO:0051012
Synonyms: microtubule translocation
Parent terms: is a microtubule-based movement
Aspect: biological process
Evidence codes: IEA electronic annotation

Genes annotated directly (1):
- PAFAH1B1 (platelet activating factor acetylhydrolase 1b regulatory subunit 1): involved in, IEA
